PD229435
Homo sapiens, Probes & Drugs

Targets (4):
- AMPC: biochemical pActivity 5.8
- HPGD (15-hydroxyprostaglandin dehydrogenase): biochemical pActivity 4.35
- KDM4E (lysine demethylase 4E): biochemical pActivity 5.5
- L3MBTL1 (L3MBTL histone methyl-lysine binding protein 1): biochemical pActivity 5.45
